luminal epithelial cell, uterus
Homo sapiens, Human Reference Atlas ASCT+B tables

Located in: stratum basalis; endometrium luminal epithelium
Organ: uterus
References: https://doi.org/10.1101/2021.01.02.425073

Gene markers (3):
- PTGS1 (prostaglandin-endoperoxide synthase 1)
- LGR5 (leucine rich repeat containing G protein-coupled receptor 5)
- EPCAM (epithelial cell adhesion molecule)
